microRNA set: RAC1/PAK1/p38/MMP2 Pathway
Species: Homo sapiens
Database: miEAA, miRPathDB WikiPathways mature

microRNAs (106):
hsa-miR-139-5p, hsa-miR-146a-5p, hsa-miR-1255b-5p, hsa-miR-4325, hsa-miR-15a-5p, hsa-miR-150-3p, hsa-miR-23b-3p, hsa-miR-29b-3p, hsa-miR-494-3p, hsa-miR-365a-3p, hsa-let-7a-5p, hsa-miR-30c-5p, hsa-miR-200a-3p, hsa-miR-203a-3p, hsa-miR-34c-3p, hsa-miR-143-3p, hsa-miR-4801, hsa-miR-134-5p, hsa-miR-4524b-5p, hsa-miR-625-3p, hsa-miR-6759-3p, hsa-miR-27a-5p, hsa-miR-3162-3p, hsa-miR-323a-3p, hsa-miR-1255a,
hsa-miR-223-3p, hsa-miR-33b-5p, hsa-miR-574-3p, hsa-miR-133b, hsa-miR-106b-3p, hsa-miR-892b, hsa-miR-622, hsa-miR-221-3p, hsa-miR-487a-3p, hsa-miR-9-3p, hsa-miR-200c-3p, hsa-miR-214-3p, hsa-miR-106a-5p, hsa-miR-28-3p, hsa-miR-875-5p, hsa-miR-34a-5p, hsa-miR-7-5p, hsa-miR-668-3p, hsa-miR-181a-5p, hsa-miR-451a, hsa-miR-21-5p, hsa-miR-138-5p, hsa-miR-4703-3p, hsa-miR-378a-3p, hsa-miR-520g-5p,
hsa-miR-92a-1-5p, hsa-miR-450a-2-3p, hsa-miR-6883-3p, hsa-miR-193a-3p, hsa-miR-4632-3p, hsa-miR-4731-3p, hsa-miR-96-5p, hsa-miR-27a-3p, hsa-miR-33a-5p, hsa-miR-1268b, hsa-miR-1268a, hsa-miR-30e-3p, hsa-miR-133a-3p, hsa-miR-433-3p, hsa-miR-585-3p, hsa-miR-497-5p, hsa-miR-132-3p, hsa-miR-196b-5p, hsa-miR-487b-3p, hsa-miR-126-3p, hsa-miR-542-3p, hsa-miR-642b-5p, hsa-miR-370-3p, hsa-miR-124-3p, hsa-miR-4524a-5p,
hsa-miR-184, hsa-miR-4677-3p, hsa-miR-148a-3p, hsa-miR-145-5p, hsa-miR-543, hsa-miR-28-5p, hsa-miR-4689, hsa-miR-135b-5p, hsa-miR-141-3p, hsa-miR-19a-3p, hsa-miR-224-5p, hsa-miR-30a-3p, hsa-miR-125a-5p, hsa-miR-2110, hsa-miR-135a-5p, hsa-miR-29a-3p, hsa-miR-339-3p, hsa-miR-371b-3p, hsa-miR-155-5p, hsa-miR-422a, hsa-miR-708-5p, hsa-miR-885-5p, hsa-miR-3134, hsa-miR-1178-3p, hsa-miR-206,
hsa-miR-23a-3p, hsa-miR-142-5p, hsa-miR-550a-3p, hsa-miR-125b-5p, hsa-miR-199a-5p, hsa-miR-122-5p
